# NAD(P)H dehydrogenase complex (plastoquinone)

Organism: Arabidopsis thaliana
Source: Gene Ontology annotations
Aspect: cellular component
Evidence codes: IBA biological aspect of ancestor; IDA direct assay; IEA electronic annotation; IMP mutant phenotype; NAS non-traceable author statement; TAS traceable author statement

Complex that possesses NAD(P)H dehydrogenase (plastoquinone) activity. The complex is one of the components of the electron transport chain. It is involved in electron transport from an unidentified electron donor, possibly NADH, NADPH or ferredoxin(Fd) to the plastoquinone pool.

Genes annotated directly (12):
- CRR3 (chlororespiratory reduction 3): part of, NAS PMID:17041026; IEA
- NdhL (inorganic carbon transport protein-like protein): part of, IDA PMID:18388109; NAS PMID:18388109; IBA
- NdhM (subunit NDH-M of NAD(P)H:plastoquinone dehydrogenase complex): part of, TAS PMID:15608332
- NdhN (oxidoreductases, acting on NADH or NADPH, quinone or similar compound as acceptor): part of, TAS PMID:15608332
- NdhO (NAD(P)H:plastoquinone dehydrogenase complex subunit O): part of, TAS PMID:15608332
- NdhS (NAD(P)H-quinone oxidoreductase subunit S): part of, IMP PMID:21505067; IBA
- NdhT (Chaperone DnaJ-domain superfamily protein): part of, IMP PMID:21505067; IBA
- NdhU (Chaperone DnaJ-domain superfamily protein): part of, IMP PMID:21505067; IEA; IBA
- PnsB1 (NDH-dependent cyclic electron flow 1): part of, IDA PMID:18785996; IMP PMID:18785996; IMP PMID:18974055; IEA; 1 more
- PnsB2 (NDH-dependent cyclic electron flow 1): part of, IDA PMID:18785996; IMP PMID:18785996; IMP PMID:18974055
- PnsB3 (NDH-dependent cyclic electron flow 1): part of, IDA PMID:18785996; IMP PMID:18785996
- PnsB4 (NDH dependent flow 6): part of, IMP PMID:18535009; NAS PMID:18535009; IEA; IBA

Identifier: GO:0010598
Parent terms: is a catalytic complex
